BIKE (BMP2 inducible kinase)
Homo sapiens, KEA3, The Kinase Library library

Content: substrates predicted from peptide-array kinase motifs

Predicted substrates (771):
LIG3, CKAP5, VPS54, GIPC1, SYNE1, MYBPC1, MORF4L1, NUP153, MTA1, TAOK2, NCOR1, GNB2, CLIP2, SEC16A, PUM2, TAGLN2, BECN1, ATAD2, MAP1B, SMURF2, NOP53, RASAL2, KLF2, RPL24, FRYL,
WBP1, JPH1, HTT, ZNF267, NCAPD2, HASPIN, TVP23B, PTPRK, PLEC, PRDM13, RRAS, SIPA1L1, RPS4X, CCDC61, ZNF644, NUP85, ZWINT, BAZ2A, MKI67, RNF10, ZNF362, SIT1, ICAM3, TRIB1, TMEM131,
YEATS2, ZFP1, LARP1, AFAP1, CLINT1, RPS6KA4, CASC3, MYCBP2, OSBP, SPECC1, NACA, MAPK3, MAPRE3, FLNC, EIF2AK3, BRAF, HELLS, PKP2, AAK1, DCP1B, LTV1, H4C9, PRPF38B, RBM10, REPIN1,
H4C11, TNS3, ZNF384, MECP2, H2AC16, TUBB, NUSAP1, MIS18BP1, ARHGEF17, MAP4, PHF8, SLK, MELK, PARP1, KCNC4, RPS28, ETS2, VPS13D, H4C15, ATP1A1, CCDC88B, RBM17, FNBP4, SPIN2B, RALGAPA1,
ZNF184, SLC25A12, EEF1A1, KIF21A, CAPZB, SNTA1, GRWD1, DISC1, UNG, PPP4R4, SLC44A1, PIP4P2, RGPD6, ANKRD50, TUBA3C, CINP, MDC1, DLC1, ZC3H11A, TP63, PDLIM5, IFITM3, PGAM4, NHSL1, VANGL1,
PSMB7, CHAF1A, GPATCH8, ZNF268, PPP4R3A, ZKSCAN7, SUGP1, PYGO2, RELA, ITM2A, ZNF805, CORO1A, SVIL, ZNF668, E2F8, MYH1, H4C14, GRAP2, SNX9, STK11IP, WDR11, ZC3H18, NPHS1, MAPT, TSC22D4,
ZFP62, OXR1, PKP4, SLC12A6, GTF3A, UCKL1, ZNF286A, KLF13, SYNM, H4C1, MYH2, UBAP2L, KANK2, TBC1D10B, H4C3, PNPO, ILF3, RPS20, ARHGAP29, ENO2, DACT1, ZNF24, SLTM, SNIP1, FKBP15,
H4C4, ZKSCAN8, SP1, RGPD3, HMBS, RIN1, ALDH2, PHLDB1, ZNF239, H3C4, ZBTB11, ZNF658, MYH8, AXIN1, ZC3H10, ICE1, ARFGEF3, NEDD1, EEF1B2, LAS1L, FSD1L, CBLB, ZNF543, DOCK5, SRRM2,
WAC, FLNA, STIMATE-MUSTN1, FAM171A2, ZNF296, AHNAK2, HSP90AA1, RNF113A, SYNPO2, CACNB3, NECAP2, EEF1A2, ZNF883, AFF4, NR1I2, KEAP1, FUBP1, ARVCF, SMG7, SLC4A2, BRCA2, PTPRU, CNPY3, KIAA1671, AP2M1,
PRMT5, NOVA2, ATXN1, H4C12, UBE2O, ZNF182, TRIM28, SF3B2, PIGR, ADSL, DRD1, TJP1, TXLNG, ZNF7, ATP2A2, EIF4G1, PPP1R12B, PTPN13, CSNK1A1, EIF4A1, VDAC1, RGPD5, TTN, BIN2, IKZF1,
HDAC7, PKM, PPFIA1, BORA, PRR11, GAS7, ZBTB48, SLC35A5, CFL1, CAMSAP2, PPFIBP2, TAS2R10, CLSPN, H3C12, DDX5, HSPB1, KNL1, SGIP1, EIF4B, TCF3, H2AC17, ZNF148, SEC62, CSNK1D, CAMKK1,
EXOC1, STARD3NL, LAT2, ZNF660, PRRC2A, RFTN1, SMN1, GCN1, ZFP64, ABHD12, PTPN11, AJUBA, RTCA, DCBLD1, KBTBD11, KCMF1, ZBTB24, AMER1, SRSF11, CDC16, TMEM51, AKAP12, DLD, CCNB2, ZNF250,
MAPK1, BCL11A, CARD9, PLEKHM2, ZNF574, MAP1A, EIF3C, TMC6, ZNF611, BCL9L, DYNC1LI2, H3C11, H3C10, KTN1, ZNF552, MYL3, CLDN3, PTPN18, CRTC3, PRKAA2, MYO18A, PGAM1, ADGRE5, CRTC2, MYL1,
ATP2A1, SPCS2, HNRNPH2, SH3BP1, ZNF771, ACIN1, ZNF358, BCAR3, SGPP1, TP53BP1, PUM1, FILIP1, TOP2A, ZNF322, WDR62, H4C2, GIGYF2, TPP2, U2AF2, CPSF7, RUFY1, APC, FYN, ZNF37A, ZNF282,
HSP90B1, TASOR, ITPRID2, PIP5K1A, ATRX, SRPK2, NOL9, HECTD1, TRA2B, UBR4, ZNF629, CEP170B, IFITM1, HNRNPH1, LRCH1, RBBP6, MAD1L1, ZNF143, YWHAE, ZNF264, MYH13, CDCA8, ZNF311, PTPRM, THOC1,
KHSRP, PLD2, API5, NEK1, QSER1, TPI1, RPL13, MEPCE, ZNF48, STK33, WNK1, ZNF397, NAXD, RAF1, PKP1, PPP1R12C, MAP7, ANXA1, NUCLEOLIN, RGPD2, SMAD4, SF3A1, YY2, ZNF316, GPI,
BUB1B, VHL, RNF40, ZYX, ARID4A, FIZ1, ELOA, TLN1, RAB6A, TARS1, EIF4A3, PHGDH, DSG3, MS4A1, KAT7, RNF181, SEMA6B, PFN1, PALLD, TNNT2, USP9X, PELP1, BSDC1, DACH1, HID1,
TJP2, MYH6, SOX4, NAP1L1, REPS1, MTA3, KLF4, GTF2F1, DCTN2, FYTTD1, CKM, IRX5, CKB, SARNP, ZNF587, ZNF600, PLD1, EIF4A2, PPP1R12A, MYH7, ZNF23, UFD1, RBM12, PMVK, ZC3H13,
H4C6, CLDN18, MTOR, PICALM, NUP107, SNAI1, RANBP2, IKZF3, LMNA, MYL6, H2AC15, CNOT12, ZMYM3, PGM1, MAP3K2, ATG9A, OSBPL10, PATZ1, DYRK2, MVB12B, HECTD3, RRP1B, USP24, DENND4C, POM121C,
CFTR, NDE1, MYH3, MIA2, ZEB2, SPAG9, TUBA3D, DDX10, ZRANB1, ENO3, CLASP2, H4C13, ZFP3, ZMYND8, BRF2, ZNF234, PTPN6, URI1, RGPD4, RACGAP1, HS1BP3, TAGLN3, HADHB, TNK1, MYH4,
ENO1, SIAH2, ZNF852, THRAP3, FOXK1, HMGA2, HOXB7, CRACD, BRD2, TUBB4B, IFITM2, ARHGEF11, TNN, ZC3H11B, CDC42BPB, DNAJA3, ANKHD1, TUBB4A, EIF2AK4, AHNAK, ZBTB10, CHEK2, LPP, TUBB2B, SHCBP1,
NAV3, CCDC88A, ISL1, NUMA1, H3C7, KCNAB2, LRBA, RBM33, CYP2E1, CIC, CTCF, SON, BCAR1, ZSWIM8, SRCAP, ZNF417, PHACTR4, FRY, FBP1, SP100, RPS2, LDB3, EXOSC4, DYNLL1, NUP58,
CDAN1, CEP170, DPP9, EIF3H, PKN1, NES, SENP1, KIAA0930, EEIG1, GCOM1, H4C8, GRB7, CTNND1, RPS6, EHMT2, TUBA3E, HNRNPA0, MUSTN1, H2AC11, RHPN2, LRRK2, RGPD1, GAPDH, POLR2M, CAPG,
NUP133, NAV2, TLK1, PPIA, KNTC1, ZNF787, MACF1, NCF1, SERPINB6, H3C8, P2RX3, SART1, TENT4B, PLXNA2, ZSCAN12, SPIN2A, WDR90, SGO2, TCOF1, BAZ2B, ZBTB43, ZDHHC5, NAP1L4, RFC1, SENP7,
BAIAP2, TUBA1B, LPAR3, TRMT2A, TRAFD1, MYLK, VAMP3, ZKSCAN1, DAXX, ZNF3, H3C1, ZNF689, CKMT2, KMT2E, BICC1, PLXNA4, FGA, TAF15, ZC3HAV1, ESYT2, ZCCHC7, H1-5, PGAM2, CCNY, DUT,
SF3B1, TUBA4A, ARHGAP17, CDC7, NHERF2, PHLDB2, SIRAL1, ZNF324, FERMT3, MAP3K3, NOL6, DYNLL2, ZNF691, SMN2, YY1, TANC1, TUBA8, TBC1D5, DYNC1LI1, PCBP1, ADD1, BUD13, EEF2, GTF2E1, SCAND1,
E4F1, RAI1, EPS15L1, DSP, AMOTL2, GRIN2A, INKA2, HSPA5, PAK6, SLC4A4, TUBA1A, AKAP11, ZNF460, H3C6, KDM2B, NSUN2, PPAN, MAP7D3, TCF20, IWS1, SIK3, MTCL1, ZNF584, PRKACA, ZKSCAN3,
NEDD4L, ZC3HC1, AFF2, ARHGAP21, PXN, ATP5F1A, ATF2, SYTL4, FOSL2, PAWR, HMG20A, LYST, HRH1, CLCC1, CRIP2, ZNF226, ZBTB7A, ANLN, GZF1, LARS1, FA2H, CLTC, RBM15, AP1M1, DGAT1,
ARHGEF12, ZSCAN31, SMARCA5, SETD3, MTF1, ZSCAN30, KCNJ3, KIF13A, GTPBP6, CDKN1A, ZNF106, KLF16, BAHCC1, ULK1, HSD17B11, MUC21, H4C5, EIF2A, DOCK7, MAPK13, H3C2, STING1, CASP3, CEACAM1, ZNF503,
H3C3, HEATR3, XRCC6, EIF3G, ZNF569, APTX, MNAT1, ZNF121, SPATA31H1, PPAN-P2RY11, ATXN2L, TNS1, GNB4, DRD3, SF1, SIX4, TUBA1C, SUN2, HNRNPA2B1, KDM1B, SAFB, ZNF614, ZNF586, ZC3H4, PSMC4,
MISP, SMARCAL1, AP1M2, ZNF19, MRTFA, NCOR2, LMNB2, CSNK1G3, H2AC13, BZW1, NOLC1, U2SURP, SMC3, MAP2, PHKA2, ABI3, CYBRD1, CHUK, STRN4, BLTP1, EIF3CL
